Organism: Homo sapiens
Source: Enrichr library DisGeNET
Set type: genes associated with a disease
Resource: https://www.disgenet.org

Genes (14):
BPI, CD14, CHIT1, F3, FCGR3A, FCGR3B, IL1B, LBP, LTA, MBL2, NCR3LG1, PGLYRP1, TLR2, TLR4

Gene set: Septicaemia due to gram-negative organism, unspecified
